RUNX1T1 (RUNX1 partner transcriptional co-repressor 1) (part 3 of 4)
Homo sapiens, TFLink, small- and large-scale evidence

Targets, continued:
MRPS18B, MRPS18C, MRPS2, MRPS21, MRPS22, MRPS23, MRPS24, MRPS25, MRPS26, MRPS27, MRPS28, MRPS30, MRPS31, MRPS33, MRPS34, MRPS35, MRPS5, MRPS6, MRPS7, MRPS9, MRRF, MRS2, MRTFA, MRTFB, MRTO4,
MS4A14, MS4A15, MS4A3, MS4A4A, MS4A7, MSANTD1, MSANTD2, MSANTD3, MSANTD4, MSC, MSH2, MSH3, MSH4, MSH5, MSH6, MSI1, MSI2, MSL1, MSL2, MSL3, MSLN, MSMO1, MSMP, MSN, MSRA,
MSRB1, MSRB2, MSRB3, MST1, MST1R, MSTO1, MSX1, MT-CO1, MT-CYB, MT-ND1, MT-ND2, MT-ND6, MT1F, MT1G, MT1X, MT2A, MTA1, MTA2, MTA3, MTAP, MTARC1, MTARC2, MTBP, MTCH1, MTCH2,
MTCL1, MTCL2, MTCL3, MTCP1, MTDH, MTERF1, MTERF2, MTERF3, MTERF4, MTF1, MTF2, MTFMT, MTFP1, MTFR1, MTFR1L, MTFR2, MTG1, MTG2, MTHFD1, MTHFD1L, MTHFD2, MTHFD2L, MTHFR, MTHFS, MTHFSD,
MTIF2, MTIF3, MTLN, MTM1, MTMR1, MTMR10, MTMR11, MTMR12, MTMR14, MTMR2, MTMR3, MTMR4, MTMR8, MTMR9, MTNAP1, MTO1, MTOR, MTPAP, MTPN, MTR, MTRES1, MTREX, MTRF1, MTRF1L, MTRFR,
MTRR, MTSS1, MTSS2, MTTP, MTURN, MTUS1, MTX1, MTX2, MUC1, MUC12, MUC13, MUC20, MUC3A, MUC4, MUC5B, MUC6, MUL1, MUS81, MUTYH, MVB12A, MVB12B, MVD, MVK, MVP, MX1,
MX2, MXD1, MXD3, MXD4, MXI1, MXRA7, MYADM, MYB, MYBBP1A, MYBL1, MYBL2, MYBPC2, MYBPC3, MYC, MYCBP, MYCBP2, MYCBPAP, MYCL, MYCN, MYD88, MYDGF, MYEOV, MYG1, MYH10, MYH7B,
MYH9, MYL10, MYL11, MYL12A, MYL12B, MYL4, MYL5, MYL6, MYL6B, MYLIP, MYLK, MYLK3, MYLK4, MYNN, MYO10, MYO15A, MYO15B, MYO18A, MYO18B, MYO19, MYO1A, MYO1B, MYO1C, MYO1D, MYO1F,
MYO1G, MYO1H, MYO3A, MYO5A, MYO5B, MYO5C, MYO6, MYO7A, MYO7B, MYO9A, MYO9B, MYOM1, MYOM2, MYOM3, MYORG, MYOZ3, MYPN, MYPOP, MYRF, MYRIP, MYSM1, MYT1L, MZB1, MZF1, MZT1,
MZT2A, MZT2B, N4BP1, N4BP2, N4BP2L1, N4BP2L2, N4BP3, NAA10, NAA15, NAA16, NAA20, NAA25, NAA30, NAA35, NAA38, NAA40, NAA50, NAA60, NAA80, NAAA, NAALADL1, NAALADL2, NAB1, NAB2, NABP1,
NABP2, NACA, NACC1, NADK, NADK2, NADSYN1, NAE1, NAF1, NAGA, NAGK, NAGLU, NAGPA, NAIF1, NALCN, NALF2, NAMPT, NANOS1, NANOS3, NANP, NANS, NAP1L1, NAP1L4, NAP1L5, NAPA, NAPB,
NAPEPLD, NAPG, NARF, NARS1, NARS2, NAT10, NAT14, NAT16, NAT9, NATD1, NAV2, NAV3, NAXD, NAXE, NBAS, NBEAL1, NBEAL2, NBL1, NBN, NBPF1, NBPF11, NBPF12, NBPF15, NBPF19, NBPF26,
NBPF3, NBPF9, NBR1, NCALD, NCAM2, NCAPD2, NCAPD3, NCAPG, NCAPG2, NCAPH, NCAPH2, NCBP1, NCBP2, NCBP2AS2, NCBP3, NCDN, NCEH1, NCF2, NCF4, NCK1, NCK2, NCKAP1, NCKAP1L, NCKAP5, NCKAP5L,
NCKIPSD, NCLN, NCOA1, NCOA2, NCOA3, NCOA4, NCOA5, NCOA6, NCOA7, NCOR1, NCOR2, NCR1, NCR2, NCR3, NCR3LG1, NCS1, NCSTN, NDC1, NDC80, NDE1, NDEL1, NDFIP1, NDFIP2, NDNF, NDOR1,
NDRG1, NDRG2, NDRG3, NDRG4, NDST1, NDST2, NDST3, NDUFA1, NDUFA10, NDUFA11, NDUFA12, NDUFA13, NDUFA2, NDUFA3, NDUFA6, NDUFA7, NDUFA8, NDUFA9, NDUFAB1, NDUFAF1, NDUFAF2, NDUFAF3, NDUFAF4, NDUFAF5, NDUFAF6,
NDUFAF7, NDUFAF8, NDUFB1, NDUFB10, NDUFB11, NDUFB2, NDUFB3, NDUFB4, NDUFB5, NDUFB6, NDUFB7, NDUFB8, NDUFB9, NDUFC1, NDUFC2, NDUFC2-KCTD14, NDUFS1, NDUFS2, NDUFS3, NDUFS5, NDUFS6, NDUFS7, NDUFS8, NDUFV1, NDUFV2,
NDUFV3, NEB, NEBL, NECAB3, NECAP1, NECAP2, NECTIN1, NECTIN2, NECTIN3, NEDD1, NEDD4, NEDD4L, NEDD8, NEDD8-MDP1, NEDD9, NEGR1, NEIL1, NEIL2, NEIL3, NEK1, NEK10, NEK11, NEK2, NEK3, NEK4,
NEK5, NEK6, NEK7, NEK8, NEK9, NELFA, NELFB, NELFCD, NELFE, NELL2, NEMF, NEMP1, NEMP2, NENF, NEO1, NET1, NETO1, NETO2, NEU1, NEU3, NEU4, NEURL1, NEURL1B, NEURL2, NEURL3,
NEURL4, NEUROG2, NEUROG3, NEXMIF, NEXN, NF1, NF2, NFAM1, NFASC, NFAT5, NFATC1, NFATC2, NFATC2IP, NFATC3, NFATC4, NFE2, NFE2L1, NFE2L2, NFE2L3, NFIA, NFIB, NFIC, NFIL3, NFIX, NFKB1,
NFKB2, NFKBIA, NFKBIB, NFKBID, NFKBIE, NFKBIL1, NFRKB, NFS1, NFU1, NFX1, NFXL1, NFYA, NFYB, NFYC, NGDN, NGF, NGFR, NGLY1, NGRN, NHEJ1, NHERF1, NHERF2, NHLRC1, NHLRC2, NHLRC3,
NHP2, NHSL1, NHSL2, NHSL3, NIBAN1, NIBAN2, NIBAN3, NICN1, NICOL1, NID1, NID2, NIF3L1, NIFK, NIN, NINJ1, NINJ2, NIP7, NIPA1, NIPA2, NIPAL1, NIPAL2, NIPAL3, NIPBL, NIPSNAP1, NIPSNAP2,
NIPSNAP3A, NIPSNAP3B, NISCH, NIT1, NIT2, NKAIN1, NKAIN2, NKAIN3, NKAIN4, NKAP, NKAPD1, NKD1, NKD2, NKG7, NKIRAS1, NKIRAS2, NKPD1, NKRF, NKTR, NKX2-1, NKX2-3, NKX3-2, NKX6-1, NKX6-2, NLE1,
NLGN1, NLGN2, NLK, NLN, NLRC3, NLRC4, NLRC5, NLRP1, NLRP2, NLRP3, NLRX1, NMB, NMD3, NME1, NME2, NME3, NME4, NME6, NME7, NME9, NMNAT1, NMNAT3, NMRAL1, NMRK1, NMT1,
NMT2, NMU, NMUR1, NNT, NOA1, NOAZFP, NOB1, NOC2L, NOC3L, NOC4L, NOCT, NOD1, NOD2, NODAL, NOG, NOL10, NOL11, NOL12, NOL3, NOL4, NOL4L, NOL6, NOL7, NOL8, NOL9,
NOLC1, NOM1, NONO, NOP10, NOP14, NOP16, NOP2, NOP53, NOP56, NOP58, NOP9, NOPCHAP1, NOS1AP, NOS3, NOSIP, NOTCH1, NOTCH2, NOTCH2NLA, NOTCH3, NOTCH4, NOTUM, NOVA1, NOX5, NOXA1, NOXO1,
NPAS1, NPAS2, NPAS3, NPAT, NPB, NPBWR2, NPC1, NPC2, NPDC1, NPEPL1, NPEPPS, NPFFR2, NPHP1, NPHP3, NPHP4, NPHS1, NPIPB2, NPL, NPLOC4, NPM1, NPM3, NPNT, NPPB, NPR1, NPR2,
NPR3, NPRL2, NPRL3, NPTN, NPTX1, NPW, NQO1, NQO2, NR1D1, NR1D2, NR1H2, NR1H3, NR1I2, NR2C1, NR2C2, NR2C2AP, NR2E1, NR2F1, NR2F2, NR2F6, NR3C1, NR3C2, NR4A1, NR4A2, NR4A3,
NR6A1, NRARP, NRAS, NRBF2, NRBP1, NRBP2, NRDC, NRDE2, NREP, NRF1, NRG2, NRG4, NRGN, NRIP1, NRIP3, NRL, NRM, NRN1, NRP1, NRP2, NRROS, NRSN2, NRXN1, NRXN2, NRXN3,
NSA2, NSD1, NSD2, NSD3, NSDHL, NSFL1C, NSG1, NSG2, NSL1, NSMAF, NSMCE1, NSMCE2, NSMCE3, NSMCE4A, NSMF, NSRP1, NSUN2, NSUN3, NSUN4, NSUN5, NSUN6, NSUN7, NT5C, NT5C1A, NT5C1B,
NT5C2, NT5C3A, NT5C3B, NT5DC1, NT5DC2, NT5DC3, NT5DC4, NT5E, NT5M, NTAN1, NTAQ1, NTHL1, NTMT1, NTN1, NTN4, NTNG1, NTNG2, NTPCR, NTRK1, NTRK2, NTSR1, NTSR2, NUAK2, NUB1, NUBP1,
NUBP2, NUBPL, NUCB1, NUCB2, NUCKS1, NUCLEOLIN, NUDC, NUDCD1, NUDCD2, NUDCD3, NUDT1, NUDT12, NUDT14, NUDT15, NUDT16, NUDT16L1, NUDT17, NUDT18, NUDT19, NUDT2, NUDT21, NUDT22, NUDT3, NUDT4, NUDT4B,
NUDT5, NUDT6, NUDT7, NUDT8, NUDT9, NUF2, NUFIP1, NUFIP2, NUMA1, NUMB, NUMBL, NUP107, NUP133, NUP153, NUP155, NUP160, NUP188, NUP205, NUP210, NUP214, NUP35, NUP37, NUP42, NUP43, NUP50,
NUP54, NUP58, NUP62, NUP85, NUP88, NUP93, NUP98, NUS1, NUSAP1, NUTF2, NUTM1, NVL, NXF1, NXN, NXNL2, NXPE3, NXPH1, NXPH3, NXPH4, NXT1, NXT2, NYAP1, OAF, OARD1, OASL,
OAT, OAZ1, OAZ2, OAZ3, OBSCN, OBSCN-AS1, OBSL1, OCA2, OCC1, OCEL1, OCIAD1, OCIAD2, OCLM, OCLN, OCRL, OCSTAMP, ODAD1, ODAD3, ODAD4, ODC1, ODF2, ODF2L, ODR4, OFD1, OGA,
OGDH, OGDHL, OGFOD1, OGFOD2, OGFOD3, OGFR, OGFRL1, OGG1, OGT, OIP5, OLA1, OLFM2, OLFM3, OLFM4, OLFML2A, OLFML2B, OLIG1, OMA1, ONECUT1, ONECUT2, ONECUT3, OOEP, OPA1, OPA3, OPCML,
OPHN1, OPLAH, OPN3, OPRL1, OPRM1, OPTN, OR1M1, OR51B4, OR6J1, OR9G1, ORAI1, ORAI2, ORAI3, ORC1, ORC2, ORC3, ORC4, ORC5, ORC6, ORMDL1, ORMDL2, ORMDL3, OS9, OSBP, OSBP2,
OSBPL10, OSBPL11, OSBPL1A, OSBPL2, OSBPL3, OSBPL5, OSBPL6, OSBPL7, OSBPL8, OSBPL9, OSCAR, OSER1, OSGEP, OSGEPL1, OSGIN1, OSGIN2, OSM, OSMR, OSR1, OSR2, OST4, OSTC, OSTF1, OSTM1, OTOF,
OTOP2, OTUB1, OTUB2, OTUD1, OTUD3, OTUD4, OTUD5, OTUD6B, OTUD7A, OTUD7B, OTULIN, OTULINL, OTX1, OVCA2, OXA1L, OXCT1, OXER1, OXLD1, OXNAD1, OXR1, OXSM, OXSR1, OXTR, P2RX1, P2RX4,
P2RX5, P2RX6, P2RX7, P2RY1, P2RY10, P2RY11, P2RY14, P2RY2, P2RY6, P2RY8, P3H1, P3H2, P3H3, P3H4, P4HA1, P4HA2, P4HA3, P4HB, P4HTM, PA2G4, PAAF1, PAAT, PABIR1, PABIR2, PABIR3,
PABPC1, PABPC1L, PABPC4, PABPN1, PACC1, PACRG, PACRGL, PACS1, PACS2, PACSIN1, PACSIN2, PACSIN3, PADI1, PADI2, PADI4, PAF1, PAFAH1B1, PAFAH1B2, PAFAH1B3, PAFAH2, PAG1, PAICS, PAIP1, PAIP2, PAK1,
PAK1IP1, PAK2, PAK3, PAK4, PAK6, PALB2, PALD1, PALLD, PALM, PALM3, PALS1, PALS2, PAM, PAM16, PAMR1, PAN2, PAN3, PANK1, PANK2, PANK3, PANK4, PANO1, PANX1, PAOX, PAPOLA,
PAPOLG, PAPSS1, PAPSS2, PAQR3, PAQR4, PAQR5, PAQR7, PAQR8, PAQR9, PARD3, PARD3B, PARD6A, PARD6B, PARD6G, PARG, PARK7, PARL, PARM1, PARN, PARP1, PARP10, PARP11, PARP12, PARP14, PARP15,
PARP16, PARP2, PARP3, PARP4, PARP6, PARP8, PARP9, PARPBP, PARS2, PARVB, PARVG, PASK, PATL1, PATL2, PATZ1, PAWR, PAX5, PAX6, PAX8, PAXBP1, PAXIP1, PAXX, PBK, PBLD, PBRM1,
PBX1, PBX3, PBX4, PC, PCBD1, PCBD2, PCBP1, PCBP2, PCBP4, PCCB, PCDH1, PCDH10, PCDH15, PCDH17, PCDH7, PCDH9, PCDHA11, PCDHB8, PCDHGC3, PCED1A, PCED1B, PCF11, PCGF1, PCGF2, PCGF3,
PCGF5, PCGF6, PCID2, PCIF1, PCK1, PCK2, PCLAF, PCM1, PCMT1, PCMTD1, PCMTD2, PCNA, PCNP, PCNT, PCNX1, PCNX2, PCNX3, PCNX4, PCOLCE, PCOLCE2, PCSK4, PCSK5, PCSK6, PCSK7, PCTP,
PCYOX1, PCYOX1L, PCYT1A, PCYT2, PDAP1, PDCD10, PDCD11, PDCD2, PDCD2L, PDCD4, PDCD5, PDCD6, PDCD6IP, PDCL, PDCL2, PDCL3, PDE10A, PDE12, PDE1B, PDE2A, PDE3A, PDE3B, PDE4A, PDE4B, PDE4C,
PDE4D, PDE4DIP, PDE5A, PDE6A, PDE6B, PDE6D, PDE6G, PDE7A, PDE8A, PDE8B, PDF, PDGFA, PDGFB, PDGFC, PDGFD, PDGFRA, PDGFRB, PDHA1, PDHB, PDHX, PDIA2, PDIA3, PDIA4, PDIA5, PDIA6,
PDIK1L, PDK1, PDK2, PDK3, PDLIM1, PDLIM2, PDLIM3, PDLIM5, PDLIM7, PDP1, PDP2, PDPK1, PDPR, PDRG1, PDS5A, PDS5B, PDSS1, PDSS2, PDXDC1, PDXK, PDXP, PDZD11, PDZD2, PDZD7, PDZD8,
PDZK1IP1, PDZRN3, PEA15, PEAK1, PEAK3, PEAR1, PEBP4, PECAM1, PECR, PEDS1, PEDS1-UBE2V1, PEF1, PELI1, PELI2, PELI3, PELP1, PEMT, PENK, PEPD, PER1, PER2, PER3, PERP, PES1, PET117,
PEX1, PEX10, PEX11A, PEX11B, PEX11G, PEX12, PEX13, PEX14, PEX16, PEX19, PEX2, PEX26, PEX3, PEX39, PEX5, PEX5L, PEX6, PEX7, PFAS, PFDN2, PFDN4, PFDN5, PFDN6, PFKFB2, PFKFB3,
PFKFB4, PFKL, PFKM, PFKP, PFN1, PFN2, PFN4, PGA5, PGAM1, PGAM2, PGAM5, PGAP1, PGAP2, PGAP3, PGAP4, PGAP6, PGBD1, PGBD2, PGBD3, PGBD4, PGBD5, PGC, PGCKA1, PGD, PGF,
PGGHG, PGGT1B, PGK1, PGLS, PGLYRP1, PGM1, PGM2, PGM2L1, PGM3, PGP, PGPEP1, PGPEP1L, PGR, PGRMC1, PGRMC2, PGS1, PHACTR1, PHACTR2, PHACTR3, PHACTR4, PHAF1, PHAX, PHB1, PHB2, PHC1,
PHC2, PHC3, PHETA1, PHETA2, PHF1, PHF10, PHF11, PHF12, PHF13, PHF14, PHF19, PHF2, PHF20, PHF20L1, PHF21A, PHF23, PHF24, PHF3, PHF5A, PHF6, PHF7, PHF8, PHGDH, PHIP, PHKA1,
PHKA2, PHKB, PHKG2, PHLDA1, PHLDA2, PHLDA3, PHLDB1, PHLDB2, PHLDB3, PHLPP1, PHLPP2, PHOSPHO1, PHOSPHO2, PHPT1, PHRF1, PHTF1, PHTF2, PHYH, PHYHD1, PHYHIPL, PHYKPL, PI16, PI4K2A, PI4K2B, PI4KA,
PI4KB, PIANP, PIAS1, PIAS2, PIAS3, PIAS4, PIBF1, PICALM, PIDD1, PIERCE1, PIERCE2, PIEZO1, PIEZO2, PIF1, PIGA, PIGB, PIGBOS1, PIGC, PIGF, PIGG, PIGH, PIGK, PIGL, PIGM, PIGN,
PIGO, PIGP, PIGS, PIGT, PIGU, PIGV, PIGW, PIGX, PIGY, PIGZ, PIH1D1, PIH1D2, PIK3AP1, PIK3C2A, PIK3C2B, PIK3C3, PIK3CA, PIK3CB, PIK3CD, PIK3CG, PIK3R1, PIK3R2, PIK3R3, PIK3R4, PIK3R5,
PIK3R6, PIKFYVE, PILRA, PILRB, PIM1, PIM2, PIM3, PIMREG, PIN1, PIN4, PINK1, PINLYP, PINX1, PIP4K2A, PIP4K2B, PIP4K2C, PIP4P1, PIP4P2, PIP5K1A, PIP5K1B, PIP5K1C, PIP5KL1, PIPOX, PIR, PISD,
PITHD1, PITPNA, PITPNB, PITPNC1, PITPNM1, PITPNM2, PITPNM3, PITRM1, PITX3, PIWIL2, PIWIL4, PJA1, PJA2, PJVK, PKD1, PKD2, PKD2L1, PKD2L2, PKDCC, PKIB, PKIG, PKM, PKMYT1, PKN1, PKN2,
PKN3, PKNOX1, PKNOX2, PKP2, PKP3, PKP4, PLA2G12A, PLA2G15, PLA2G4B, PLA2G4C, PLA2G6, PLA2G7, PLA2R1, PLAA, PLAAT1, PLAAT3, PLAAT4, PLAAT5, PLAC8, PLAC9, PLAG1, PLAGL1, PLAGL2, PLAT, PLAU,
PLAUR, PLB1, PLBD2, PLCB1, PLCB2, PLCB3, PLCB4, PLCD1, PLCD3, PLCG1, PLCG2, PLCH1, PLCL1, PLCL2, PLCXD1, PLCXD2, PLD1, PLD2, PLD3, PLD4, PLD6, PLEC, PLEK, PLEK2, PLEKHA1,
PLEKHA2, PLEKHA3, PLEKHA4, PLEKHA5, PLEKHA6, PLEKHA7, PLEKHA8, PLEKHB1, PLEKHB2, PLEKHD1, PLEKHF1, PLEKHF2, PLEKHG2, PLEKHG3, PLEKHG5, PLEKHG6, PLEKHG7, PLEKHH1, PLEKHH2, PLEKHH3, PLEKHJ1, PLEKHM1, PLEKHM2, PLEKHM3, PLEKHN1,
PLEKHO1, PLEKHO2, PLGRKT, PLIN2, PLIN3, PLIN4, PLIN5, PLK2, PLK3, PLK4, PLLP, PLOD1, PLOD2, PLOD3, PLP2, PLPBP, PLPP1, PLPP2, PLPP5, PLPPR2, PLPPR3, PLPPR5, PLRG1, PLS1, PLS3,
PLSCR1, PLSCR2, PLSCR3, PLSCR4, PLTP, PLVAP, PLXDC1, PLXDC2, PLXNA1, PLXNA2, PLXNA3, PLXNA4, PLXNB1, PLXNB2, PLXNC1, PLXND1, PM20D2, PMAIP1, PMEL, PMEPA1, PMF1, PMFBP1, PML, PMM1, PMM2,
PMPCA, PMPCB, PMS1, PMS2, PMVK, PNCK, PNISR, PNKD, PNKP, PNMA1, PNMA2, PNMA3, PNMA8C, PNMT, PNN, PNO1, PNP, PNPLA1, PNPLA2, PNPLA4, PNPLA6, PNPLA7, PNPLA8, PNPO, PNPT1,
PNRC1, PNRC2, POC1A, POC1B, POC5, PODNL1, PODXL, PODXL2, POFUT1, POFUT2, POFUT3, POFUT4, POGK, POGLUT1, POGLUT2, POGLUT3, POGZ, POLA1, POLA2, POLB, POLD1, POLD2, POLD3, POLD4, POLDIP2,
POLDIP3, POLE, POLE2, POLE3, POLE4, POLG, POLG2, POLH, POLI, POLK, POLL, POLM, POLN, POLR1A, POLR1B, POLR1C, POLR1D, POLR1E, POLR1F, POLR1G, POLR1H, POLR2A, POLR2B, POLR2C, POLR2D,
POLR2E, POLR2F, POLR2G, POLR2H, POLR2I, POLR2J, POLR2J2, POLR2J3, POLR2K, POLR2L, POLR2M, POLR3A, POLR3B, POLR3C, POLR3D, POLR3E, POLR3F, POLR3G, POLR3GL, POLR3H, POLR3K, POLRMT, POM121, POM121C, POM121L2,
POMGNT1, POMGNT2, POMK, POMP, POMT1, POMT2, POMZP3, PON2, POP1, POP4, POP5, POP7, POPDC1, POR, PORCN, POT1, POU2F1, POU2F2, POU2F3, POU3F1, POU3F2, POU4F1, POU4F2, POU6F1, POU6F2,
PPA1, PPA2, PPAN, PPARA, PPARD, PPARGC1B, PPAT, PPCDC, PPCS, PPEF1, PPFIA1, PPFIA3, PPFIA4, PPFIBP1, PPFIBP2, PPHLN1, PPIA, PPIB, PPIC, PPID, PPIE, PPIF, PPIG, PPIH, PPIL1,
PPIL2, PPIL3, PPIL4, PPIL6, PPIP5K2, PPM1A, PPM1B, PPM1D, PPM1F, PPM1G, PPM1H, PPM1J, PPM1K, PPM1L, PPM1M, PPM1N, PPME1, PPOX, PPP1CA, PPP1CB, PPP1CC, PPP1R10, PPP1R11, PPP1R12A, PPP1R12B,
PPP1R12C, PPP1R13B, PPP1R13L, PPP1R14A, PPP1R14B, PPP1R14C, PPP1R15A, PPP1R15B, PPP1R16A, PPP1R16B, PPP1R18, PPP1R1C, PPP1R2, PPP1R21, PPP1R2B, PPP1R35, PPP1R36, PPP1R37, PPP1R3B, PPP1R3C, PPP1R3D, PPP1R3E, PPP1R3F, PPP1R3G, PPP1R42,
PPP1R7, PPP1R8, PPP1R9A, PPP1R9B, PPP2CA, PPP2CB, PPP2R1A, PPP2R1B, PPP2R2A, PPP2R2B, PPP2R2D, PPP2R3A, PPP2R3B, PPP2R3C, PPP2R5A, PPP2R5B, PPP2R5C, PPP2R5D, PPP2R5E, PPP3CA, PPP3CC, PPP3R1, PPP4C, PPP4R1, PPP4R2,
PPP4R3A, PPP4R3B, PPP4R4, PPP5C, PPP5D1P, PPP6C, PPP6R1, PPP6R2, PPP6R3, PPRC1, PPT1, PPT2, PPTC7, PPWD1, PQBP1, PRADC1, PRAG1, PRAM1, PRAME, PRC1, PRCC, PRCD, PRCP, PRDM1, PRDM10,
PRDM11, PRDM14, PRDM15, PRDM16, PRDM2, PRDM4, PRDM5, PRDM6, PRDM7, PRDM8, PRDM9, PRDX1, PRDX2, PRDX3, PRDX4, PRDX5, PRDX6, PREB, PRELID1, PRELID2, PRELID3A, PRELID3B, PREP, PREPL, PREX1,
PREX2, PRF1, PRH1, PRICKLE1, PRICKLE3, PRICKLE4, PRIM1, PRIM2, PRIMPOL, PRKAA1, PRKAB1, PRKAB2, PRKACA, PRKACB, PRKAG1, PRKAG2, PRKAR1A, PRKAR1B, PRKAR2A, PRKAR2B, PRKCA, PRKCB, PRKCD, PRKCE, PRKCG,
PRKCH, PRKCI, PRKCQ, PRKCSH, PRKCZ, PRKD2, PRKD3, PRKDC, PRKG1, PRKN, PRKRA, PRKRIP1, PRKX, PRMT1, PRMT2, PRMT2IP, PRMT3, PRMT5, PRMT6, PRMT7, PRMT9, PRNP, PRNT, PROC, PROCA1,
PROCR, PROKR1, PROM2, PRORP, PROS1, PROSER1, PROSER2, PROSER3, PROX1, PRP4K, PRPF18, PRPF19, PRPF3, PRPF31, PRPF38A, PRPF38B, PRPF39, PRPF4, PRPF40A, PRPF40B, PRPF6, PRPF8, PRPH, PRPS1, PRPS2,
PRPSAP1, PRPSAP2, PRR11, PRR12, PRR13, PRR14, PRR14L, PRR15, PRR18, PRR19, PRR23B, PRR29, PRR3, PRR34, PRR4, PRR5, PRR5-ARHGAP8, PRR5L, PRR7, PRRC1, PRRC2A, PRRC2B, PRRC2C, PRRG2, PRRG4,
PRRT1, PRRT2, PRRT3, PRRT4, PRSS12, PRSS16, PRSS21, PRSS23, PRSS27, PRSS35, PRSS45P, PRSS48, PRSS56, PRSS57, PRTFDC1, PRTG, PRTN3, PRUNE1, PRUNE2, PRX, PRXL2A, PRXL2B, PRXL2C, PSAP, PSAPL1,
PSAT1, PSCA, PSD, PSD3, PSD4, PSEN1, PSEN2, PSENEN, PSIP1, PSKH1, PSMA1, PSMA2, PSMA3, PSMA4, PSMA5, PSMA6, PSMA7, PSMB1, PSMB10, PSMB3, PSMB4, PSMB5, PSMB7, PSMB8, PSMB9,
PSMC1, PSMC2, PSMC3, PSMC3IP, PSMC4, PSMC5, PSMC6, PSMD1, PSMD10, PSMD11, PSMD12, PSMD13, PSMD14, PSMD2, PSMD3, PSMD4, PSMD5, PSMD6, PSMD7, PSMD8, PSMD9, PSME1, PSME2, PSME3, PSME3IP1,
PSME4, PSMF1, PSMG1, PSMG2, PSMG3, PSMG4, PSORS1C1, PSPC1, PSPH, PSRC1, PSTK, PSTPIP1, PSTPIP2, PTAR1, PTBP1, PTBP2, PTBP3, PTCD1, PTCD2, PTCD3, PTCH1, PTCH2, PTDSS1, PTDSS2, PTEN,
PTER, PTF1A, PTGDR, PTGDR2, PTGER1, PTGER2, PTGER3, PTGER4, PTGES2, PTGES3, PTGES3L, PTGFR, PTGFRN, PTGIR, PTGR2, PTGR3, PTGS1, PTGS2, PTH1R, PTH2, PTH2R, PTHLH, PTK2, PTK2B, PTK6,
PTK7, PTMA, PTMS, PTOV1, PTP4A1, PTP4A2, PTP4A3, PTPA, PTPDC1, PTPMT1, PTPN1, PTPN11, PTPN12, PTPN13, PTPN14, PTPN18, PTPN2, PTPN21, PTPN22, PTPN23, PTPN4, PTPN5, PTPN6, PTPN7, PTPN9,
PTPRA, PTPRB, PTPRCAP, PTPRD, PTPRE, PTPRF, PTPRG, PTPRH, PTPRJ, PTPRK, PTPRM, PTPRU, PTRH1, PTRH2, PTRHD1, PTS, PTTG1, PTTG1IP, PTX3, PTX4, PUDP, PUF60, PUM1, PUM2, PUM3,
PURA, PURB, PURG, PUS1, PUS10, PUS3, PUS7, PUS7L, PUSL1, PVR, PWP1, PWP2, PWWP2A, PWWP2B, PWWP3A, PXDC1, PXDNL, PXK, PXMP2, PXMP4, PXN, PXT1, PXYLP1, PYCARD, PYCR2,
PYCR3, PYGB, PYGL, PYGO1, PYGO2, PYM1, PYROXD1, PYROXD2, PYURF, QARS1, QDPR, QKI, QNG1, QPCT, QPCTL, QPRT, QRICH1, QRICH2, QRSL1, QSER1, QSOX1, QSOX2, QTGAL, QTMAN, QTRT1,
QTRT2, R3HCC1, R3HCC1L, R3HDM1, R3HDM2, R3HDM4, R3HDML, RAB10, RAB11A, RAB11B, RAB11FIP1, RAB11FIP2, RAB11FIP3, RAB11FIP4, RAB11FIP5, RAB12, RAB14, RAB15, RAB17, RAB18, RAB1A, RAB1B, RAB20, RAB21, RAB22A,
RAB23, RAB24, RAB25, RAB26, RAB27A, RAB27B, RAB28, RAB29, RAB2A, RAB2B, RAB30, RAB31, RAB32, RAB33A, RAB33B, RAB34, RAB35, RAB37, RAB38, RAB39A, RAB3A, RAB3B, RAB3C, RAB3D, RAB3GAP2,
RAB3IL1, RAB3IP, RAB40B, RAB40C, RAB42, RAB43, RAB44, RAB4A, RAB4B, RAB5A, RAB5B, RAB5C, RAB5IF, RAB6A, RAB6B, RAB7A, RAB7B, RAB8A, RAB8B, RAB9A, RAB9B, RABAC1, RABEP1, RABEP2, RABEPK,
RABGAP1, RABGAP1L, RABGEF1, RABGGTA, RABGGTB, RABIF, RABL2A, RABL2B, RABL3, RABL6, RAC1, RAC2, RAC3, RACGAP1, RAD1, RAD17, RAD18, RAD21, RAD21L1, RAD23A, RAD23B, RAD50, RAD51, RAD51AP1, RAD51B,
RAD51C, RAD51D, RAD52, RAD54B, RAD54L, RAD54L2, RAD9A, RAD9B, RADIL, RAE1, RAET1L, RAF1, RAG1, RAG2, RAI1, RAI14, RALA, RALB, RALBP1, RALGAPA1, RALGAPA2, RALGAPB, RALGDS, RALGPS1, RALGPS2,
RALY, RALYL, RAMAC, RAMP1, RAMP2, RAN, RANBP1, RANBP10, RANBP17, RANBP2, RANBP3, RANBP6, RANBP9, RANGAP1, RANGRF, RAP1A, RAP1B, RAP1GAP, RAP1GAP2, RAP1GDS1, RAP2A, RAP2B, RAP2C, RAPGEF1, RAPGEF2,
RAPGEF3, RAPGEF4, RAPGEF6, RAPGEFL1, RAPH1, RARA, RARG, RARS1, RARS2, RASA1, RASA2, RASA3, RASA4, RASA4B, RASAL1, RASAL2, RASAL3, RASD1, RASD2, RASGEF1B, RASGEF1C, RASGRF1, RASGRP1, RASGRP2, RASGRP3,
RASGRP4, RASIP1, RASL10B, RASL11A, RASL11B, RASSF1, RASSF2, RASSF3, RASSF4, RASSF5, RASSF7, RASSF8, RAVER1, RAVER2, RAX, RB1, RB1CC1, RBAK, RBAK-RBAKDN, RBBP4, RBBP5, RBBP6, RBBP7, RBBP8, RBBP9,
RBCK1, RBFA, RBFOX2, RBFOX3, RBIS, RBKS, RBL1, RBL2, RBM10, RBM11, RBM12, RBM12B, RBM14, RBM15, RBM15B, RBM17, RBM18, RBM19, RBM20, RBM22, RBM23, RBM25, RBM26, RBM27, RBM28,
RBM3, RBM33, RBM34, RBM38, RBM39, RBM4, RBM41, RBM42, RBM43, RBM45, RBM47, RBM48, RBM4B, RBM5, RBM6, RBM7, RBM8A, RBMS1, RBMS2, RBMS3, RBMX, RBMX2, RBMXL1, RBMXL2, RBP1,
RBP2, RBP4, RBP5, RBP7, RBPJ, RBPMS, RBPMS2, RBSN, RBX1, RC3H1, RC3H2, RCAN1, RCAN3, RCBTB1, RCBTB2, RCC1, RCC1L, RCC2, RCCD1, RCE1, RCHY1, RCL1, RCN1, RCN2, RCOR1,
RCOR2, RCOR3, RCSD1, RD3, RDH10, RDH11, RDH13, RDH14, RDH8, RDM1, RDX, RECK, RECQL, RECQL4, RECQL5, REEP1, REEP2, REEP3, REEP4, REEP5, REEP6, REL, RELA, RELB, RELCH,
RELL1, RELL2, RELT, REN, RENBP, REPIN1, REPS1, REPS2, RER1, RERE, RESF1, RESP18, REST, RET, RETN, RETREG1, RETREG2, RETREG3, RETSAT, REV1, REV3L, REX1BD, REXO1, REXO2, REXO4,
REXO5, RFC1, RFC2, RFC3, RFC4, RFC5, RFESD, RFFL, RFK, RFLNA, RFNG, RFPL2, RFT1, RFTN1, RFWD3, RFX1, RFX2, RFX3, RFX5, RFX6, RFX7, RFX8, RFXANK, RFXAP, RGCC,
RGL1, RGL2, RGL3, RGL4, RGMA, RGMB, RGP1, RGPD4, RGS1, RGS10, RGS12, RGS14, RGS16, RGS18, RGS19, RGS2, RGS20, RGS3, RGS5, RGS6, RGS7BP, RGS9, RGS9BP, RHBDD1, RHBDD2,
RHBDD3, RHBDF1, RHBDF2, RHBDL1, RHBG, RHCE, RHEB, RHEBL1, RHEX, RHNO1, RHOA, RHOB, RHOBTB1, RHOBTB2, RHOBTB3, RHOC, RHOF, RHOG, RHOH, RHOJ, RHOQ, RHOT1, RHOT2, RHOU, RHOV,
RHPN1, RHPN2, RIBC1, RIBC2, RIC1, RIC8A, RIC8B, RICTOR, RIDA, RIF1, RIGI, RILP, RILPL1, RILPL2, RIMKLA, RIMKLB, RIMOC1, RIMS1, RIMS2, RIMS3, RIN1, RIN3, RING1, RINL, RINT1,
RIOK1, RIOK2, RIOK3, RIOX1, RIOX2, RIPK1, RIPK2, RIPOR1, RIPOR2, RIPPLY3, RIT1, RITA1, RLF, RLIG1, RLIM, RMC1, RMDN1, RMDN2, RMDN3, RMI1, RMI2, RMND1, RMND5A, RMND5B, RMP64,
RNASE11, RNASE2, RNASE3, RNASE4, RNASE7, RNASEH1, RNASEH2A, RNASEH2B, RNASEH2C, RNASEK, RNASEK-C17orf49, RNASEL, RNASET2, RND1, RND2, RND3, RNF10, RNF103, RNF11, RNF111, RNF113A, RNF114, RNF115, RNF121, RNF122,
RNF123, RNF125, RNF126, RNF13, RNF130, RNF135, RNF138, RNF139, RNF14, RNF141, RNF144A, RNF145, RNF146, RNF149, RNF150, RNF151, RNF152, RNF157, RNF166, RNF167, RNF168, RNF169, RNF170, RNF175, RNF180,
RNF181, RNF182, RNF185, RNF187, RNF19A, RNF19B, RNF2, RNF20, RNF207, RNF208, RNF213, RNF214, RNF215, RNF216, RNF217, RNF220, RNF227, RNF24, RNF25, RNF26, RNF31, RNF32, RNF34, RNF38, RNF4,
RNF40, RNF41, RNF43, RNF44, RNF6, RNF7, RNF8, RNFT1, RNFT2, RNGTT, RNH1, RNLS, RNMT, RNPEP, RNPEPL1, RNPS1, RO60, ROBO1, ROBO2, ROBO3, ROBO4, ROCK1, ROCK2, ROGDI, ROM1,
ROMO1, ROPN1L, ROR1, ROR2, RORC, RP2, RP9, RPA1, RPA2, RPA3, RPAIN, RPAP1, RPAP2, RPAP3, RPE, RPF2, RPGR, RPGRIP1, RPGRIP1L, RPH3A, RPH3AL, RPIA, RPL10, RPL10A, RPL11,
RPL12, RPL13, RPL13A, RPL14, RPL15, RPL17, RPL17-C18orf32, RPL18, RPL18A, RPL19, RPL22, RPL22L1, RPL23, RPL23A, RPL24, RPL26, RPL26L1, RPL27, RPL27A, RPL28, RPL29, RPL3, RPL30, RPL31, RPL32,
RPL34, RPL35, RPL36, RPL36A, RPL36A-HNRNPH2, RPL36AL, RPL37, RPL37A, RPL38, RPL39, RPL39L, RPL3L, RPL4, RPL41, RPL5, RPL6, RPL7, RPL7A, RPL7L1, RPL8, RPL9, RPLP0, RPLP1, RPLP2, RPN1,
RPN2, RPP14, RPP25L, RPP30, RPP38, RPP40, RPRD1A, RPRD1B, RPRD2, RPRML, RPS10, RPS10-NUDT3, RPS11, RPS12, RPS13, RPS14, RPS15, RPS15A, RPS16, RPS17, RPS18, RPS19, RPS19BP1, RPS2, RPS20,
RPS21, RPS23, RPS24, RPS25, RPS26, RPS27A, RPS27L, RPS28, RPS29, RPS3, RPS3A, RPS5, RPS6, RPS6KA1, RPS6KA2, RPS6KA3, RPS6KA4, RPS6KA5, RPS6KA6, RPS6KB1, RPS6KB2, RPS6KC1, RPS6KL1, RPS7, RPS8,
RPS9, RPSA, RPTOR, RPUSD1, RPUSD2, RPUSD3, RPUSD4, RRAD, RRAGA, RRAGB, RRAGC, RRAGD, RRAS, RRBP1, RREB1, RRM1, RRM2, RRM2B, RRP1, RRP12, RRP15, RRP1B, RRP36, RRP7A, RRP8,
RRP9, RRS1, RSAD1, RSAD2, RSBN1, RSBN1L, RSF1, RSL1D1, RSL24D1, RSPH1, RSPH14, RSPH3, RSPH6A, RSPO1, RSPO2, RSPO3, RSPRY1, RSRC1, RSRC2, RSRP1, RSU1, RTCA, RTCB, RTEL1, RTEL1-TNFRSF6B,
RTF1, RTF2, RTKN, RTKN2, RTL10, RTL5, RTL8A, RTL8B, RTN1, RTN2, RTN3, RTN4, RTN4IP1, RTN4R, RTN4RL2, RTRAF, RTTN, RUBCN, RUBCNL, RUFY1, RUFY2, RUFY3, RUFY4, RUMY1, RUMY2,
RUNDC1, RUNDC3A, RUNDC3B, RUNX1, RUNX1T1, RUNX2, RUNX3, RUSC1, RUSC2, RUSF1, RUVBL1, RUVBL2, RWDD1, RWDD2A, RWDD2B, RWDD3, RWDD4, RXFP3, RXRA, RXRB, RXYLT1, RYBP, RYK, S100A1, S100A10,
S100A11, S100A12, S100A13, S100A14, S100A16, S100A2, S100A3, S100A4, S100A5, S100A6, S100A8, S100A9, S100B, S100PBP, S100Z, S1PR1, S1PR2, S1PR4, S1PR5, SAAL1, SAC3D1, SACK1D, SACK1G, SACK1H, SACM1L,
SACS, SAE1, SAFB, SAFB2, SAG, SALL3, SAMD10, SAMD11, SAMD12, SAMD13, SAMD14, SAMD15, SAMD3, SAMD4A, SAMD4B, SAMD5, SAMD8, SAMM50, SAMTOR, SANBR, SAP130, SAP25, SAP30, SAP30BP, SAP30L,
SAPCD2, SAR1A, SAR1B, SARAF, SARDH, SARM1, SARNP, SARS1, SARS2, SART1, SART3, SASH1, SASS6, SAT1, SAT2, SATB1, SATB2, SATL1, SAV1, SAXO1, SAXO2, SAXO5, SAXO6, SAYSD1, SBDS,
SBF1, SBF2, SBK2, SBNO1, SBNO2, SBSN, SC5D, SCAF1, SCAF11, SCAF4, SCAF8, SCAI, SCAMP1, SCAMP2, SCAMP3, SCAMP4, SCAMP5, SCAND1, SCAP, SCAPER, SCARA3, SCARA5, SCARB1, SCARB2, SCARF1,
SCCPDH, SCD, SCD5, SCFD1, SCFD2, SCGB2B2, SCGB3A1, SCIMP, SCLT1, SCLY, SCMH1, SCML2, SCN1B, SCN3A, SCN4B, SCN5A, SCN8A, SCN9A, SCNM1, SCNN1A, SCNN1D, SCNN1G, SCO1, SCO2, SCOC,
SCP2, SCPEP1, SCRIB, SCRN1, SCRN2, SCRN3, SCRT1, SCUBE1, SCUBE2, SCYGR10, SCYL1, SCYL2, SCYL3, SDAD1, SDC1, SDC3, SDCBP, SDCBP2, SDCCAG8, SDE2, SDF2, SDF2L1, SDF4, SDHA, SDHAF1,
SDHAF2, SDHAF3, SDHAF4, SDHB, SDHC, SDHD, SDK2, SDR39U1, SDS, SDSL, SEC11A, SEC11C, SEC13, SEC14L1, SEC14L2, SEC14L5, SEC16A, SEC22A, SEC22B, SEC22C, SEC23A, SEC23B, SEC23IP, SEC24A, SEC24B,
SEC24C, SEC24D, SEC31A, SEC61A1, SEC61A2, SEC61B, SEC61G, SEC62, SEC63, SECISBP2, SECISBP2L, SECTM1, SEH1L, SEL1L, SEL1L2, SEL1L3, SELENBP1, SELENOF, SELENOH, SELENOI, SELENOK, SELENOM, SELENON, SELENOO, SELENOS,
SELENOT, SELENOW, SELPLG, SEMA3B, SEMA3D, SEMA3F, SEMA3G, SEMA4A, SEMA4B, SEMA4C, SEMA4D, SEMA4F, SEMA4G, SEMA5B, SEMA6A, SEMA6B, SEMA6C, SEMA6D, SEMA7A, SENP1, SENP2, SENP3, SENP5, SENP6, SENP7,
SENP8, SEPHS1, SEPSECS, SEPTIN1, SEPTIN10, SEPTIN11, SEPTIN2, SEPTIN3, SEPTIN4, SEPTIN5, SEPTIN6, SEPTIN7, SEPTIN8, SEPTIN9, SERAC1, SERBP1, SERF2, SERGEF, SERHL2, SERINC1, SERINC2, SERINC3, SERINC5, SERP1, SERP2,
SERPINA12, SERPINB1, SERPINB2, SERPINB6, SERPINB8, SERPINB9, SERPIND1, SERPINE1, SERPINE2, SERPINF1, SERPINH1, SERPINI1, SERTAD1, SERTAD2, SERTAD3, SESN1, SESN2, SESN3, SESTD1, SET, SETBP1, SETD1A, SETD1B, SETD2, SETD3,
SETD4, SETD5, SETD6, SETD7, SETD9, SETDB1, SETDB2, SETMAR, SETX, SEZ6, SEZ6L, SEZ6L2, SF1, SF3A1, SF3A2, SF3A3, SF3B1, SF3B2, SF3B3, SF3B4, SF3B5, SF3B6, SFI1, SFMBT1, SFMBT2,
SFPQ, SFR1, SFRP5, SFSWAP, SFT2D1, SFT2D2, SFT2D3, SFTA2, SFTPA1, SFTPC, SFXN1, SFXN2, SFXN3, SFXN4, SFXN5, SGCA, SGCB, SGCE, SGIP1, SGK1, SGK3, SGMS1, SGMS2, SGO1, SGO2,
SGPL1, SGPP1, SGPP2, SGSH, SGSM1, SGSM2, SGSM3, SGTA, SGTB, SH2B1, SH2B2, SH2B3, SH2D1A, SH2D2A, SH2D3A, SH2D3C, SH2D4A, SH2D5, SH2D6, SH2D7, SH3BGR, SH3BGRL, SH3BGRL2, SH3BGRL3, SH3BP1,
SH3BP2, SH3BP5, SH3BP5L, SH3D19, SH3GL1, SH3GL3, SH3GLB1, SH3GLB2, SH3KBP1, SH3PXD2A, SH3PXD2B, SH3RF1, SH3RF2, SH3RF3, SH3TC1, SH3TC2, SH3YL1, SHANK1, SHANK2, SHANK3, SHARPIN, SHB, SHBG, SHC1, SHC3,
SHC4, SHCBP1, SHCBP1L, SHD, SHF, SHFL, SHISA2, SHISA3, SHISA4, SHISA5, SHISA8, SHISAL2A, SHISAL2B, SHKBP1, SHLD2, SHLD3, SHMT1, SHMT2, SHOC2, SHOX2, SHPK, SHPRH, SHQ1, SIAE, SIAH1,
SIAH2, SIDT1, SIDT2, SIGIRR, SIGLEC10, SIGLEC11, SIGLEC12, SIGLEC15, SIGLEC6, SIGLEC9, SIGLECL1, SIGMAR1, SIK2, SIK3, SIKE1, SIL1, SIM1, SIM2, SIMC1, SIN3A, SIN3B, SINHCAF, SIPA1, SIPA1L1, SIPA1L3,
SIRAL1, SIRAL2, SIRPA, SIRPB1, SIRPB2, SIRT1, SIRT2, SIRT3, SIRT4, SIRT5, SIRT6, SIRT7, SIVA1, SIX1, SIX2, SIX4, SIX5, SIX6, SKA1, SKA2, SKA3, SKAP2, SKI, SKIC2, SKIC3
